Organism: Homo sapiens
Source: Enrichr library TISSUES Curated 2025
Set type: genes or proteins expressed in a tissue or cell type
Resource: https://tissues.jensenlab.org/Search

Genes (353):
GFOD2, MICALL1, EFEMP2, PNPT1, ATP6V1G2, RETREG1, STOX2, ZRANB1, RAVER2, TFRC, MTMR12, TAPBP, ZCCHC9, SNAPIN, MUSK, SEC22B, RAMAC, SLC45A2, PIGQ, LDB3, TRPV2, NCAPG, CTAG1B, ATP6V1G1, RAB27A,
GANAB, SH3BP1, RNASE1, GNB1, PWWP3A, ERP29, PODXL2, HMCN1, HUWE1, USP48, RBM12, LYSET, PARP9, HROB, LRRC40, SUPT6H, MMP14, TYRP1, CIP2A, FASN, ATP6V1B2, HSP90AB1, ZNF598, ARHGAP18, DCT,
DYM, SLC1A5, ASCC3, STOM, HSP90AA1, PPP6R3, NCBP2AS2, SERPINF1, FBLN5, RAB8B, UBE2Q2, MTMR14, GDAP1, RAB35, FOXJ2, PIP4P2, COQ2, AHNAK2, B4GALT7, CLTC, TNRC6C, MYH11, FEM1C, LGALS1, SLC2A1,
CTAG2, MLANA, SHPK, RAN, SPANXA2, BIRC7, TMEM33, GALR1, SMYD3, RBM15, PYROXD1, RAB14, SPIDR, ANKRD26, YTHDF1, SLC24A5, CDCA2, UGCG, ACD, RNASE12, MGAT4B, VPS37A, RPRD1B, COG1, MAGEC2,
PNN, CSPG4, HSPA5, BSG, ANXA2, SDCBP, PAPOLG, CPEB1, KLHL18, RAB2A, SLC3A2, MCFD2, METTL4, MUL1, ITGA7, FTSJ3, NAP1L1, BATF, DPP9, PARP8, UBE2C, EHBP1L1, SLC33A1, SINHCAF, FBXO42,
PSCA, AMBRA1, AGPAT3, HNRNPUL2, FASTKD2, EIF2AK4, BBS5, CIPC, FAAP100, RAB5C, DNAAF5, GPR153, RAB7A, ANXA5, SPSB1, MMP2, CHMP1B, CTSD, AHCY, ANXA6, ATP1A4, EPS15, PDIA3, LARP6, GIT1,
CLPTM1, NOMO1, SLC43A3, CEP41, ENPP2, MCAM, MRPL30, MRPS35, FAM89B, FNDC3B, ZFP90, ABCB5, ATP6V0A1, SENP2, RNF20, EXD2, VPS18, VCPIP1, DHX33, SND1, NPPC, MELTF, BAZ2B, CTSB, USP32,
GLMN, SLTM, EZR, FXYD3, CWF19L1, ATP1B3, ARL4A, PHLPP1, CCNL2, ATRIP, JADE2, SYPL1, TRIM4, STK40, YWHAE, GPR143, NAIF1, WDR33, INF2, CCT4, CBR4, GNG12, CTAG1A, PDSS2, PLEKHF2,
DHTKD1, PRELID2, SCAF4, NCOA4, TACO1, GBA2, LRRC8E, PDCD6IP, TNNC1, SYNGR1, SENP3, A4GALT, ANXA11, LONP2, UBAP1L, NPLOC4, TM9SF1, SCIN, ESCO1, GPNMB, GNB2, RFX7, DCD, HJURP, CSGALNACT1,
QSOX2, CDCA7L, SPECC1L, TPGS1, MED8, IFIH1, TMTC2, MAGEC1, RPN1, RC3H2, GNB4, ABHD10, ATAD1, TYR, ECHDC1, KLHL29, PREX1, UAP1L1, PMEL, NUDT13, IL9R, TMED1, SKIC3, RAB5A, P4HB,
PLEKHA4, PPIB, CCDC186, MKLN1, FANCD2, WASL, YWHAZ, LRIF1, TMEM64, SAMTOR, SMARCAD1, FLOT1, CRLS1, ZBTB2, EPHA3, GNA13, TSC22D3, ITGB1, ECH1, HSP90B1, RNF213, PLAT, USPL1, CORO1C, LNX2,
ESYT2, TEN1, THAP4, LTO1, RAB38, LRP12, PRDX1, ZFYVE1, YWHAB, ZMYM6, RPL23A, UBE2O, COA4, CALU, MAP3K3, HAUS4, RAB5B, TMED10, NRTN, CRISPLD1, MOCOS, CENPM, MKRN2, SLC16A1, LAMTOR5,
SPG11, WWC2, PDIA6, CRISPLD2, SPINDOC, KIF15, SLC1A4, ZNF526, HSPB8, ATP6V1C1, GPATCH1, ZNF786, PLA1A, AGGF1, NFE2L2, RCC2, HSPA8, MRPL21, OR2C3, HIF1AN, WDR81, ZNF689, ABCF1, WDR48, NCSTN,
DHFR2, ZNF48, GPR137C, CANX, CTBP2, RIOX2, RALGAPB, MAN2A2, PPP4R3A, GGH, MVP, DNAJC5, MPRIP, KANSL2, MRPL11, ZNF280A, RGS5, LRRFIP1, IL24, HHAT, ST8SIA1, EXOC4, VKORC1L1, LIX1L, ILF3,
ADAMTS1, PDIA4, FMNL3

Gene list: MELANOMA CELL LINE
